# abnormal hippocampus physiology

Organism: Mus musculus
Source: Mouse Genome Informatics, Mammalian Phenotype annotations of single-gene genotypes

any functional anomaly related to processes in the deep lying structure of the cerebrum involved with memory storage and spatial navigation

Genes whose perturbation gives this phenotype (11):
- Syn2 (synapsin II): Syn2<tm1Pggd>/Syn2<tm1Pggd> PMID:24009558
- Nlgn2 (neuroligin 2): Nlgn2<tm1.1Gchn>/Nlgn2<tm1.1Gchn> PMID:29859117
- Gabbr2 (gamma-aminobutyric acid type B receptor subunit 2): Gabbr2<tm1.1Stmo>/Gabbr2<tm1.1Stmo> PMID:24431439
- Mir501 (microRNA 501): Mir501<tm1Rchen>/Y PMID:35984881
- Rbfox3 (RNA binding protein, fox-1 homolog (C. elegans) 3): Rbfox3<tm1a(EUCOMM)Hmgu>/Rbfox3<tm1a(EUCOMM)Hmgu> PMID:26619789
- Mecp2 (methyl CpG binding protein 2): Mecp2<tm1.1Bird>/Y PMID:24735673
- Xpo4 (exportin 4): Xpo4<em1Gshan>/Xpo4<+> PMID:36182935
- Atp1a2 (ATPase, Na+/K+ transporting, alpha 2 polypeptide): Atp1a2<tm1.1Tmklh>/Atp1a2<tm1.1Tmklh> PMID:26911348
- Insyn1 (inhibitory synaptic factor 1): Insyn1<em1Ssod>/Insyn1<em1Ssod> PMID:31829939
- Hprt1 (hypoxanthine phosphoribosyltransferase 1): Hprt1<tm1(MAPT)Dph>/Y PMID:27297240
- Dcaf11 (DDB1 and CUL4 associated factor 11): Dcaf11<tm1d(KOMP)Wtsi>/Dcaf11<tm1d(KOMP)Wtsi> PMID:38301772

Identifier: MP:0012006
Parent terms: is a abnormal brain physiology
